CCT2
Saccharomyces cerevisiae, Enrichr library PPI Hub Proteins

Set type: proteins that physically interact with the named protein or belong to its complex
Resource: http://amp.pharm.mssm.edu/X2K

Genes (193):
TRA1, DSN1, ALD6, GON7, PRPF40A, LIA1, CCT2, TOP2, SSA2, AIP1, IES5, CCT4, SUP35, MDM20, PPP2CA, DPB4, MOBKL3, KSS1, GET1, INO80, PRP6, STRN, ARB1, CDC20, STE4,
MLST8, IME2, RAD28, GABARAP, FPR3, SEM1, NNF1, SRB4, SEC23, TAF14, PTK1, PPP2R2C, LGE1, MOH1, KKQ8, NAT1, MAP1LC3A, PPP4C, COP1, SSA1, RAD6, CCNE1, PWP1, UTP21, APM3,
NPA3, LEU9, VID27, ICP55, VPS71, NSG2, ATG16L1, SOF1, SEC31, MAP3K3, TCP1, THI3, YKE2, STO1, ACF2, NAM9, PRC1, MYC, CDC55, SUMO4, GABARAPL1, CLC1, CAD1, DHR2, UGA1,
WTM1, UTP4, AAR2, RPO21, RPL30, STV1, BCK1, CRM1, ACTB, SMD3, STK24, MEPCE, ERG4, ACC1, PLP2, YWHAZ, CDC34, PEX7, NIP7, CDC19, RPS6KB1, RIPK3, RAD4, CWC21, SET6,
CDH1, ESF1, MTW1, ARL3, NTH1, YIP3, ILV1, GIC1, RRP5, HHT1, HAP3, RPS6KA1, MFT1, IGBP1, PFS2, HGH1, MCD1, GABARAPL2, SUC2, OXP1, ACO1, ESA1, CDK7, PML1, MAPK13,
GYP7, SEC27, CFT2, TBK1, NEW1, TDH3, SSB1, MSI1, RPS22B, YWHAB, TEF4, MTR4, SEC28, PPG1, CBC2, UTP7, CAP2, NUP159, POL1, RPN3, CAF4, HAT1, PPP2CB, STRN4, UBC11,
PGK1, SEN2, END3, TEF1, IES1, JIP4, SPP1, RRG8, TAF5, HIS4, EDC2, RFWD2, HHF1, HOS2, CTTNBP2, RSC58, SLC2A4, APL4, RAD5, CRN1, PUF4, VIP1, CCT3, CCR4, YAE1,
POP2, CCT7, SIT4, ATG3, STRN3, AEP2, HCA4, YWHAG, AKT1, PDCL3, ESP1, MAP1LC3B, PPH3, IWR1, DBF2, PAM1, LYS4, STB3
